Organism: Mus musculus
Source: Alliance of Genome Resources curated wild-type expression
Aspect: anatomical structure

Genes expressed here (9):
- Dach1 (dachshund family transcription factor 1): (TS20, RNA in situ) PMID:9915577
- Dll1 (delta like canonical Notch ligand 1): (TS23, RNA in situ) PMID:21267068
- Fstl1 (follistatin-like 1): (TS21, RNA in situ) PMID:15733672
- Igf1 (insulin-like growth factor 1): (TS21, RNA in situ) PMID:9685224
- Igfbp4 (insulin-like growth factor binding protein 4): (TS20, RNA in situ) PMID:15733672
- Klhl5 (kelch-like 5): (TS23, RNA in situ) PMID:21267068
- Lpl (lipoprotein lipase): (TS23, RNA in situ) PMID:21267068
- Plpp3 (phospholipid phosphatase 3): (TS23, RNA in situ) PMID:21267068
- Trem2 (triggering receptor expressed on myeloid cells 2): (TS23, RNA in situ) PMID:21267068

Further genes annotated to more specific terms (6):
Sgk1, Nell2, Tbx5, Tbx3, Galnt9, Tbx2

Structure: interdigital region between forelimb digits 4 and 5
Identifier: EMAPA:17454
Parent terms: is a forelimb interdigital region
Child terms with annotated genes: interdigital region between forelimb digits 4 and 5 mesenchyme (6)
